Set: PMC4652995-oncotarget-06-20160-s003.xlsx-DOWN In PDX-Unnamed 1
Species: Homo sapiens
Database: Enrichr library Rummagene signatures
Study: PMC4652995
Set type: gene sets mined from supplementary tables of open-access papers
Resource: https://rummagene.com/

Labelled down (425):
ACVRL1, VEGFC, THEMIS, COL3A1, RBMS3, CD80, GPR4, SIGLECL1, TBC1D10C, CD180, TM6SF1, C1QC, UNC5B, GIMAP7, ENTPD1, FPR2, CXCR6, SIGLEC10, JAK3, FCGR2A, CD300LF, EBI3, TSHZ3, MILR1, GBP5,
COL4A2, SYT11, LST1, MSR1, MEF2C, SLA, PLVAP, COL5A1, PDCD1LG2, EDNRA, PLEKHO1, DNASE1L3, RHOJ, MS4A6E, PCDH18, ZNF469, HP, C3AR1, FOLR2, BASP1, PLEKHO2, NID2, CDH5, SASH3, CYTH4,
MS4A4A, LHFPL6, SLC9A9, HAVCR2, ECSCR, IL23A, RAB33A, TCF4, CD33, GPR65, TRAF3IP3, CCND2, MYCT1, STAC3, GGTA1, ARHGAP9, ADGRA2, SIGLEC6, CD83, HBB, ADORA3, BTK, TNFRSF1B, MMP9, SLC37A2,
CLEC4A, HLA-DRB5, COL15A1, RGS5, PLAGL1, EFNB2, CDH13, PLEK, ARHGAP25, CD48, GYPC, HLA-DRB4, LILRB5, MMRN1, THBD, GJA1, GMFG, EMP1, PLCL1, HLA-DQA2, GIMAP6, TFEC, SCIMP, SECTM1, GNG11,
EGR3, MCAM, TMEM204, TASL, SLC8A1, SIGLEC11, FPR3, CALHM6, NLRC5, CMKLR1, GAL3ST4, CD86, ADAMTS4, RGS1, IGFBP7, ERG, JAM2, MYH11, RUNX3, CXCR4, GIMAP4, ITGAX, OLFML2A, IL7R, CFD,
POSTN, FCGR3A, LILRA4, HLA-DRB1, OLFML2B, IL2RB, NOTCH3, MRC2, PLAT, ESAM, CD248, HEYL, C1QA, NOTCH4, ADAP2, PIK3IP1, RGS18, PYHIN1, CYSLTR1, TYROBP, PLSCR1, EVI2B, RNASE6, BCL2A1, WDFY4,
SAMSN1, RIPK3, COL6A3, LGMN, GZMH, UCP2, SRGN, STAB1, MT2A, DAPP1, MS4A4E, SIGLEC16, CXCL11, RAC2, DOK5, COL1A2, FCGR1BP, KDR, CCL3L3, CSF2RB, MYO1F, HEPH, ACTG2, LILRB2, ITGAM,
PECAM1, CD74, COL6A1, GASK1B, ADAMTS5, PODXL, P2RY13, MAP3K7CL, SLAMF8, COL12A1, CD14, TUBB6, CD53, GPR183, SOCS3, CIRSR, LILRA2, HS3ST1, FLI1, HBD, EMCN, SIGLEC1, CD200, KLRB1, MMRN2,
APLNR, RASGRP1, GNG2, LY86, ASPN, PLPP3, ARHGEF10, CD300A, CD84, ITGA4, APOLD1, PILRB, CLEC7A, ITPKB, KCNJ2, CXCL9, FGD5, ACTA2, SERPING1, ADCY7, RNF135, CD34, CD3D, IL10RA, PTPRO,
FBN1, LBH, WIPF1, LRRC32, IKZF1, ARHGAP30, CD96, FPR1, LPXN, HPR, CD163, FCGR3B, F13A1, GIMAP8, EGR2, CD6, SPARC, MS4A6A, HLA-DMB, PTPRE, LILRA3, CX3CR1, HLA-DQA1, PTPRC, THY1,
RASSF2, LAIR2, DSE, ANKRD22, MS4A7, ALOX5AP, FGL2, NRP2, CLEC14A, DOK2, CCL3L1, LAYN, AQP1, ANGPT2, GADD45B, HOPX, KCTD12, ADGRL4, GIMAP1, HLA-DMA, VSIG4, IL18BP, FSTL1, FCGR1A, PRKCH,
TIPE2, JAM3, CNN1, SLC15A3, STX11, PRDM1, ST8SIA4, CYBB, PTAFR, CD2, EPHA3, COX7A1, ITGB2, STEAP4, CCL18, CSF2RA, ATP8B4, COL14A1, MYO10, KIF26A, LAIR1, TUBA1A, ROBO4, LMO2, LSP1,
NCKAP1L, CCL5, INPP4B, COL4A1, ABI3, PDGFD, COL1A1, TLR7, NAV1, NCF4, ESM1, TEK, CELF2, ADAMDEC1, PCDH12, GZMB, ANXA1, SLAMF7, IL16, KCNQ1, AXL, LXN, CORO1A, ARHGDIB, HK3,
HLA-DRA, THEMIS2, FOLR3, CLEC3B, DOCK8, GJA4, MARCHF1, IQGAP1, FRZB, LILRA6, SIGLEC24P, DOCK2, CSF1R, BCL6B, HACD4, LILRB1, MGP, LTB, HLA-DRB3, ADGRF5, LCP2, COTL1, MNDA, CCR5, HLA-DOA,
MPEG1, GAS7, CD72, FCGR2C, CLEC10A, EVI2A, CD52, PRKCB, TAGLN, C1QB, KLHL6, CD27, GPR34, HCST, FYB1, AIF1, TREM2, HSPG2, CCL3, RGS10, CCR2, RCSD1, GJA5, CD93, SYNPO2,
BIN2, CALHM2, FCGR2B, STC1, FXYD5, INPP5D, CD28, VAV1, TAGAP, LAPTM5, IPCEF1, CCL2, GPNMB, MT1X, FAM78A, LILRA1, PXDN, DOCK10, PARVG, RGCC, HCK, VWF, CCL8, LDB2, ITGA9,
VASH1, HCLS1, PLAU, CYYR1, C9, CD209, PTPN6, VIM, TLR8, DIPK2B, FAM107A, SCARF1, RNASE1, SOX17, IL3RA, TSPYL5, PIK3R5, FLT1, CALCRL, PLXDC1, ARL11, TNFSF13B, LOXL2, IGSF6, SH2D3C
